# lung adenocarcinoma

Organism: Mus musculus
Source: Alliance of Genome Resources disease annotations
Evidence codes: IEA electronic annotation; TAS traceable author statement

A lung non-small cell carcinoma that derives from epithelial cells of glandular origin.

Associated genes (173):
- Spop: marker via orthology, IEA based on SPOP (Hsa) | implicated via orthology, IEA based on SPOP (Hsa)
- Hsp90b1: marker via orthology, IEA based on HSP90B1 (Hsa)
- Muc4: marker via orthology, IEA based on MUC4 (Hsa)
- Fut2b: implicated via orthology, IEA based on FUT2 (Hsa)
- Apoc3: marker via orthology, IEA based on APOC3 (Hsa)
- Eef2k: marker via orthology, IEA based on EEF2K (Hsa)
- Csf1r: marker via orthology, IEA based on CSF1R (Hsa)
- Tns1: marker via orthology, IEA based on TNS1 (Hsa)
- Mir31: marker via orthology, IEA based on MIR31 (Hsa)
- Sdc1: marker via orthology, IEA based on SDC1 (Hsa)
- Esco2: implicated via orthology, IEA based on ESCO2 (Hsa)
- Atrx: marker via orthology, IEA based on ATRX (Hsa)
- Iqsec1: implicated via orthology, IEA based on IQSEC1 (Hsa)
- Tdpoz5: marker via orthology, IEA based on SPOP (Hsa) | implicated via orthology, IEA based on SPOP (Hsa)
- Fgfr4: implicated via orthology, IEA based on FGFR4 (Hsa)
- Gsdme: marker via orthology, IEA based on GSDME (Hsa)
- Gsdma2: marker via orthology, IEA based on GSDMA (Hsa)
- Rarb (retinoic acid receptor, beta): implicated via orthology, IEA based on RARB (Hsa)
- Gjb2: implicated via orthology, IEA based on Gjb2 (Rno)
- Ehmt2: marker via orthology, IEA based on EHMT2 (Hsa)
- Foxp1: marker via orthology, IEA based on Foxp1 (Rno)
- Ccnd2: implicated via orthology, IEA based on CCND2 (Hsa)
- Cdk6: marker via orthology, IEA based on CDK6 (Hsa)
- Cdk4: marker via orthology, IEA based on CDK4 (Hsa)
- Pou6f1: marker via orthology, IEA based on POU6F1 (Hsa)
- Hoxb7: marker via orthology, IEA based on HOXB7 (Hsa)
- Wrap53: marker via orthology, IEA based on WRAP53 (Hsa)
- Plcg1: marker via orthology, IEA based on PLCG1 (Hsa)
- Chrna3: marker via orthology, IEA based on CHRNA3 (Hsa) | implicated via orthology, IEA based on CHRNA3 (Hsa)
- Spopfm3: implicated via orthology, IEA based on SPOP (Hsa) | marker via orthology, IEA based on SPOP (Hsa)
- Tdpoz2: implicated via orthology, IEA based on SPOP (Hsa) | marker via orthology, IEA based on SPOP (Hsa)
- Il1r2 (interleukin 1 receptor, type II): marker via orthology, IEA based on IL1R2 (Hsa)
- Idh2: marker via orthology, IEA based on IDH2 (Hsa)
- Src: marker via orthology, IEA based on SRC (Hsa)
- Dpt: marker via orthology, IEA based on DPT (Hsa)
- Runx1: marker via orthology, IEA based on RUNX1 (Hsa)
- Egf: implicated via orthology, IEA based on EGF (Hsa)
- Cadm1: marker via orthology, IEA based on Cadm1 (Rno)
- Itgad: marker via orthology, IEA based on ITGAD (Hsa)
- Mill2: marker via orthology, IEA based on MICA (Hsa)
- Ptpn13: implicated via orthology, IEA based on PTPN13 (Hsa) | marker via orthology, IEA based on PTPN13 (Hsa)
- Erbb2: implicated via orthology, IEA based on ERBB2 (Hsa)
- Pik3r1 (phosphoinositide-3-kinase regulatory subunit 1): marker via orthology, IEA based on PIK3R1 (Hsa)
- Plod2: marker via orthology, IEA based on PLOD2 (Hsa)
- Ampd1: marker via orthology, IEA based on AMPD1 (Hsa)
- E2f3: marker via orthology, IEA based on E2F3 (Hsa)
- Syt13: marker via orthology, IEA based on SYT13 (Hsa)
- Fas: marker via orthology, IEA based on FAS (Hsa)
- E2f1: marker via orthology, IEA based on E2F1 (Hsa)
- Map4k4: marker via orthology, IEA based on MAP4K4 (Hsa) | implicated via orthology, IEA based on MAP4K4 (Hsa)
- Fut2: implicated via orthology, IEA based on FUT2 (Hsa)
- Igf2r: implicated via orthology, IEA based on Igf2r (Rno)
- Tdpoz9: implicated via orthology, IEA based on SPOP (Hsa) | marker via orthology, IEA based on SPOP (Hsa)
- Muc1: marker via orthology, IEA based on MUC1 (Hsa)
- Ubr5: implicated via orthology, IEA based on UBR5 (Hsa)
- Ergic3: marker via orthology, IEA based on ERGIC3 (Hsa)
- Bhlhe41: marker via orthology, IEA based on BHLHE41 (Hsa)
- Setd2: implicated via orthology, IEA based on SETD2 (Hsa)
- Nuf2: marker via orthology, IEA based on NUF2 (Hsa)
- Fut8 (fucosyltransferase 8): marker via orthology, IEA based on FUT8 (Hsa)
- Pramel13: marker via orthology, IEA based on PRAME (Hsa)
- Cbx7: marker via orthology, IEA based on CBX7 (Hsa)
- Jun: marker via orthology, IEA based on JUN (Hsa)
- Slc1a5: marker via orthology, IEA based on SLC1A5 (Hsa)
- Erbb3: implicated via orthology, IEA based on ERBB3 (Hsa)
- Nell2: marker via orthology, IEA based on NELL2 (Hsa)
- Tdpoz1: implicated via orthology, IEA based on SPOP (Hsa) | marker via orthology, IEA based on SPOP (Hsa)
- Mir127: implicated via orthology, IEA based on MIR127 (Hsa)
- Slc67a1: marker via orthology, IEA based on SLC67A1 (Hsa)
- Jak2: implicated via orthology, IEA based on JAK2 (Hsa)
- Snrpe: marker via orthology, IEA based on SNRPE (Hsa)
- Tert: implicated via orthology, IEA based on TERT (Hsa)
- Zfhx3: implicated via orthology, IEA based on ZFHX3 (Hsa)
- Emsy: marker via orthology, IEA based on EMSY (Hsa)
- Ptch1: implicated via orthology, IEA based on PTCH1 (Hsa)
- Ikzf1: marker via orthology, IEA based on IKZF1 (Hsa)
- Ptprb: marker via orthology, IEA based on PTPRB (Hsa)
- Map2k7: implicated via orthology, IEA based on MAP2K7 (Hsa)
- Lrp1b: implicated via orthology, IEA based on LRP1B (Hsa)
- Serpina3g: marker via orthology, IEA based on SERPINA3 (Hsa)
- Tdpoz6: implicated via orthology, IEA based on SPOP (Hsa) | marker via orthology, IEA based on SPOP (Hsa)
- Map2k1: marker via orthology, IEA based on MAP2K1 (Hsa)
- Ehf: marker via orthology, IEA based on EHF (Hsa)
- Dusp26: marker via orthology, IEA based on DUSP26 (Hsa)
- Mir154: marker via orthology, IEA based on MIR154 (Hsa)
- Slc3a2: marker via orthology, IEA based on SLC3A2 (Hsa)
- Egfr: implicated via orthology, IEA based on EGFR (Hsa)
- Gsdma: marker via orthology, IEA based on GSDMA (Hsa)
- Mier3 (MIER family member 3): implicated via orthology, IEA based on MIER3 (Hsa)
- Fubp1: marker via orthology, IEA based on FUBP1 (Hsa)
- Gsdmc3: marker via orthology, IEA based on GSDMC (Hsa)
- Ccnd1: marker via orthology, IEA based on CCND1 (Hsa) | implicated via orthology, IEA based on CCND1 (Hsa)
- Mir20a: marker via orthology, IEA based on MIR20A (Hsa)
- Srsf1: marker via orthology, IEA based on SRSF1 (Hsa)
- Foxa1: marker via orthology, IEA based on FOXA1 (Hsa)
- Idh1: marker via orthology, IEA based on IDH1 (Hsa)
- Calr: implicated via orthology, IEA based on CALR (Hsa)
- Spopfm2: marker via orthology, IEA based on SPOP (Hsa) | implicated via orthology, IEA based on SPOP (Hsa)
- Cxcr4: marker via orthology, IEA based on CXCR4 (Hsa)
- Cdh1: implicated via orthology, IEA based on Cdh1 (Rno)
- Gsdmc2: marker via orthology, IEA based on GSDMC (Hsa)
- Kras: implicated, TAS (Tg(tetO-Kras2)12Hev) PMID:11751631 | implicated via orthology, IEA based on KRAS (Hsa), Kras (Rno)
- Mill1: marker via orthology, IEA based on MICA (Hsa)
- Serpina3k: marker via orthology, IEA based on SERPINA3 (Hsa)
- Xpc: marker via orthology, IEA based on XPC (Hsa)
- Serpina3j: marker via orthology, IEA based on SERPINA3 (Hsa)
- Xpo1: marker via orthology, IEA based on XPO1 (Hsa)
- Htra1: implicated via orthology, IEA based on HTRA1 (Hsa)
- Mir193b: marker via orthology, IEA based on MIR193B (Hsa)
- Dnmt3b: implicated via orthology, IEA based on DNMT3B (Hsa)
- Sox30: marker via orthology, IEA based on SOX30 (Hsa)
- Xrcc1: implicated via orthology, IEA based on XRCC1 (Hsa)
- Top2a: marker via orthology, IEA based on TOP2A (Hsa)
- Adam28: implicated via orthology, IEA based on ADAM28 (Hsa) | marker via orthology, IEA based on ADAM28 (Hsa)
- Chrna5: implicated via orthology, IEA based on CHRNA5 (Hsa) | marker via orthology, IEA based on CHRNA5 (Hsa)
- Chrnb4: marker via orthology, IEA based on CHRNB4 (Hsa)
- Mki67: marker via orthology, IEA based on MKI67 (Hsa)
- Axin2: implicated via orthology, IEA based on AXIN2 (Hsa)
- Gsdma3: marker via orthology, IEA based on GSDMA (Hsa)
- Abce1: marker via orthology, IEA based on ABCE1 (Hsa)
- Ercc6: marker via orthology, IEA based on ERCC6 (Hsa)
- Ptprj: implicated via orthology, IEA based on PTPRJ (Hsa)
- Gsdmc4: marker via orthology, IEA based on GSDMC (Hsa)
- Azgp1 (alpha-2-glycoprotein 1, zinc): marker via orthology, IEA based on AZGP1 (Hsa)
- Fes: implicated via orthology, IEA based on FES (Hsa)
- Cyp24a1: marker via orthology, IEA based on CYP24A1 (Hsa) | implicated via orthology, IEA based on CYP24A1 (Hsa)
- Lect2: implicated via orthology, IEA based on LECT2 (Hsa)
- Traf4: marker via orthology, IEA based on TRAF4 (Hsa)
- Akr1a1: marker via orthology, IEA based on AKR1A1 (Hsa)
- Gpx3: marker via orthology, IEA based on GPX3 (Hsa)
- Serpina3b: marker via orthology, IEA based on SERPINA3 (Hsa)
- Cdc73: marker via orthology, IEA based on CDC73 (Hsa)
- Serpina3a: marker via orthology, IEA based on SERPINA3 (Hsa)
- Emx2 (empty spiracles homeobox 2): marker via orthology, IEA based on EMX2 (Hsa)
- Mcl1: marker via orthology, IEA based on MCL1 (Hsa) | implicated via orthology, IEA based on MCL1 (Hsa)
- Btk: marker via orthology, IEA based on BTK (Hsa)
- Sox4: marker via orthology, IEA based on SOX4 (Hsa)
- Serpina3i: marker via orthology, IEA based on SERPINA3 (Hsa)
- Rbm10: marker via orthology, IEA based on RBM10 (Hsa)
- Erbb4: implicated via orthology, IEA based on ERBB4 (Hsa)
- Sult1a1: implicated via orthology, IEA based on SULT1A1 (Hsa)
- Serpina3m (serine (or cysteine) peptidase inhibitor, clade A, member 3M): marker via orthology, IEA based on SERPINA3 (Hsa)
- Cbx5: marker via orthology, IEA based on CBX5 (Hsa)
- Msh2: implicated via orthology, IEA based on MSH2 (Hsa)
- Tdpoz3: implicated via orthology, IEA based on SPOP (Hsa) | marker via orthology, IEA based on SPOP (Hsa)
- Mir432: marker via orthology, IEA based on MIR432 (Hsa) | implicated via orthology, IEA based on MIR432 (Hsa)
- Serpina3f: marker via orthology, IEA based on SERPINA3 (Hsa)
- Gsdmd: marker via orthology, IEA based on GSDMD (Hsa)
- Col10a1: marker via orthology, IEA based on COL10A1 (Hsa)
- Serpina3c: marker via orthology, IEA based on SERPINA3 (Hsa)
- Eef2: marker via orthology, IEA based on EEF2 (Hsa)
- Ezh2: marker via orthology, IEA based on EZH2 (Hsa)
- Myc: implicated via orthology, IEA based on MYC (Hsa)
- Slc7a5: marker via orthology, IEA based on SLC7A5 (Hsa)
- Chd4: implicated via orthology, IEA based on CHD4 (Hsa)
- Srsf2: marker via orthology, IEA based on SRSF2 (Hsa)
- Gsdmc: marker via orthology, IEA based on GSDMC (Hsa)
- Col6a5: implicated via orthology, IEA based on COL6A5 (Hsa)
- Fgf9: marker via orthology, IEA based on FGF9 (Hsa)
- Tdpoz8: implicated via orthology, IEA based on SPOP (Hsa) | marker via orthology, IEA based on SPOP (Hsa)
- Serpina3n: marker via orthology, IEA based on SERPINA3 (Hsa)
- Pdcd1: marker via orthology, IEA based on PDCD1 (Hsa)
- Clptm1l: implicated via orthology, IEA based on CLPTM1L (Hsa) | marker via orthology, IEA based on CLPTM1L (Hsa)
- Timp3 (tissue inhibitor of metalloproteinase 3): marker via orthology, IEA based on TIMP3 (Hsa)
- Jmjd6: marker via orthology, IEA based on JMJD6 (Hsa)
- Tdpoz4 (TD and POZ domain containing 4): implicated via orthology, IEA based on SPOP (Hsa) | marker via orthology, IEA based on SPOP (Hsa)
- Cd44: marker via orthology, IEA based on CD44 (Hsa)
- Prdm1: implicated via orthology, IEA based on PRDM1 (Hsa)
- Alx4: implicated via orthology, IEA based on ALX4 (Hsa)
- Anapc2: marker via orthology, IEA based on ANAPC2 (Hsa)
- Prnp: marker via orthology, IEA based on PRNP (Hsa)
- Kmt2c (lysine (K)-specific methyltransferase 2C): marker via orthology, IEA based on KMT2C (Hsa) | implicated via orthology, IEA based on KMT2C (Hsa)
- Snrpb: marker via orthology, IEA based on SNRPB (Hsa)

Further genes annotated to more specific terms (6):
- Dnmt1 (DNA methyltransferase 1)
- Egr1 (early growth response 1)
- Gstp1 (glutathione S-transferase, pi 1)
- Gstp2 (glutathione S-transferase, pi 2)
- Gstp3 (glutathione S-transferase pi 3)
- Trp53 (transformation related protein 53)

Identifier: DOID:3910
Synonyms: adenocarcinoma of lung; bronchogenic lung adenocarcinoma; LUAD; nonsmall cell adenocarcinoma; non-small cell lung adenocarcinoma; PADC
Parent terms: is a adenocarcinoma; is a lung non-small cell carcinoma
Child terms with annotated genes: bronchiolo-alveolar adenocarcinoma (10)
